# Dlx5 (distal-less homeobox 5)

Organism: Mus musculus
Source: RegNetwork

Targets (17):
Mapk14, Akp3, Col10a1, Jdp2, Hnf4g, Maged1, Nfe2, Sox8, Hoxb13, Alx4, Runx2, Alpi, Sp7, Trp63, Alpl, Cdx2, Alppl2
